Organism: Mus musculus
Source: MSigDB 2026.2.Mm, GO biological process

Members (13):
Abcg2 Acvr1 AW551984 Isl1 Mesp1 Nkx2-5 Sox17 Tbx18 Tbx3 Tbx5 Tenm4 Wnt3a Wt1

Set: GOBP_CARDIAC_CELL_FATE_COMMITMENT
cardiac cell fate commitment
Exact source: GO:0060911
